Organism: Rattus norvegicus
Source: Gene Ontology annotations
Aspect: biological process
Evidence codes: IBA biological aspect of ancestor; IEA electronic annotation; IMP mutant phenotype; ISO sequence orthology; ISS sequence or structural similarity

Genes annotated directly (7):
- Atg7 (autophagy related 7): involved in, IMP PMID:33372336
- Becn1 (beclin 1): involved in, IMP PMID:25561470
- Rab3gap1 (RAB3 GTPase activating protein catalytic subunit 1): involved in, ISS; IBA; ISO
- Rab3gap2 (RAB3 GTPase activating non-catalytic protein subunit 2): involved in, ISS; ISO
- Snx4 (sorting nexin 4): involved in, IBA; IEA; ISO
- Ulk1 (unc-51 like autophagy activating kinase 1): involved in, IMP PMID:23448468
- Wdr45 (WD repeat domain 45): involved in, ISS; ISO

Genes annotated directly: involved in, ISO (10):
- Atg2a (autophagy related 2A)
- Atm (ATM serine/threonine kinase)
- Chek2 (checkpoint kinase 2)
- Moap1 (modulator of apoptosis 1)
- Pip4k2b (phosphatidylinositol-5-phosphate 4-kinase type 2 beta)
- Pip4k2c (phosphatidylinositol-5-phosphate 4-kinase type 2 gamma)
- Ralb (RAS like proto-oncogene B)
- Sh3glb1 (SH3 domain -containing GRB2-like endophilin B1)
- Snx30 (sorting nexin family member 30)
- Trim32 (tripartite motif-containing 32)

Genes annotated directly: involved in, IEA; ISO (7):
Usp33 Snx18 Elapor1 Pip4k2a Snx7 Wipi1 Lrsam1

GO term: positive regulation of autophagosome assembly
Any process that activates or increases the frequency, rate or extent of autophagic vacuole assembly.
Identifier: GO:2000786
Synonyms: positive regulation of autophagic vacuole assembly; positive regulation of autophagosome biosynthesis; positive regulation of autophagosome formation
Parent terms: is a positive regulation of macroautophagy; is a positive regulation of vacuole organization; is a positive regulation of organelle assembly; is a regulation of autophagosome assembly
Regulates: positively regulates autophagosome assembly
